BHLHE40 (basic helix-loop-helix family member e40)
Homo sapiens, ChEA3 tissue library, lung

Content: genes co-expressed with the factor in samples of this tissue

Co-expressed genes (300):
JUNB, ZFP36, SOCS3, FOSL2, NR4A1, CSRNP1, CYTH1, IL4R, MAP3K8, RALGDS, NR4A2, PPTC7, NFKB1, BCL3, RARA, ETS2, DUSP1, SMAD7, KLF10, PTP4A1, NCOA7, STAT5A, KLF6, BCL6, FOS,
ICAM1, SPRY1, NFIL3, OTUD1, BTG2, CDK9, PIGA, PDE4A, MCL1, PNRC1, SLC2A3, NR4A3, VEGFA, RPS6KA1, ZHX2, STAT3, EGR1, NFKBIZ, IRF8, ZC3H12A, KLF4, ARRDC2, ZNF331, THBD, EGR2,
ARRDC3, SLC25A25, HBEGF, FOSB, RNF19B, NFATC1, IRF1, CD83, SUSD6, PELI1, PPP1R15B, ZFP36L1, SOX7, JUN, TYMP, GGA2, DDX3Y, CBX7, DNAJB9, PTK2B, SGK1, DUSP8, XBP1, MAP3K3, ATF3,
PIM1, GEM, PFKFB3, JUND, AKAP17A, PPP1R15A, PHF1, GABARAPL1, ARID5A, TRIB1, TXNDC11, PER1, PIM3, DDIT4, RASSF5, PLEKHO2, RAPGEF1, SAT1, SLFN11, CCDC69, GBP2, EZR, GADD45B, TOM1, CSGALNACT2,
IL6, CH507-42P11.8, NDEL1, FMNL1, HBP1, FES, STEAP4, TAPT1, UBE2D3, NOD2, RAB20, RELB, FEM1C, ZMYND15, RIN3, THEMIS2, CCNG2, ANKRD37, TNFRSF18, CREM, ADGRE5, MMP19, ITPKB, ERN1, MGAT1,
IER5, PIM2, HLA-DRA, IQSEC1, FAM107B, TAP1, NFKB2, BCL6B, ADAM8, LRRFIP1, ID2, KLF3, LONRF1, RAB8B, PNRC2, EGR3, CXCL16, ELL, GNA13, IL1R1, GRK2, SERTAD1, KDM6B, ARF6, SERPINB1,
MYADM, RND1, NFKBIA, CTSS, ITPRIP, C11orf96, SLC49A3, RHOB, FHIP1B, NXF1, DUSP6, CLIC2, BMP2, BTG1, TNFRSF1B, ETS1, LAPTM5, PLK3, STAT5B, PIK3AP1, TCIM, GCH1, CRY2, SNRK, IL4I1,
DUSP16, CD300A, SPI1, LITAF, EHD4, TICAM1, SOCS2, HILPDA, GTPBP1, TMEM243, ADCY7, HSPA7, CD300LF, RHBDF2, SH3TC1, FAM20A, MAP2K1, CSNK1D, CCR1, CD74, BIRC3, CAT, UBAP1, ITM2B, OSCAR,
DCAF5, IRF7, LCP1, SESN1, CSF1, RP11-437B10.1, RAB27A, PRKAR1A, RGS2, PARP12, GNA15, IL6R, GLUL, WSB1, PPM1B, ALDH2, KLF11, TPPP, KLF2, STAT6, B3GNT2, SGMS2, ADA2, MAN2B1, RP11-514P8.6,
NFKBIE, TNFRSF4, TASL, MPZL2, STING1, MYLIP, NOP53, HPCAL1, RELA, CYBB, ARHGAP27, FOXO1, IL3RA, APOL3, CEBPD, SYNPO, ZNF10, CLEC2B, RP11-61L23.2, SFTPA2, EFHD2, TCIRG1, RMDN3, AOC3, SYTL3,
PTGER4, MAFB, SLC39A8, SMAP2, HLA-DMA, BMAL1, RNASET2, SHANK3, RHBDD2, HK3, ARHGEF1, TMC6, MS4A7, ERG, HLA-DMB, CNOT8, MOAP1, RAP1A, IL18R1, RAB11FIP1, UBC, SPOCK2, SDC4, FCGR3A, CXCL2,
SNX1, SLC25A28, HECA, LTA4H, SERPINB9, SELENOP, SERPINA1, CTSO, ARAP1, NFE2L2, LYZ, SRGN, TAMALIN, ITGAM, HLA-E, SIPA1, OLR1, RBMS1, SCARF1, TMPRSS2, CD86, CNDP2, C3, MAN2C1, C2
